Organism: Homo sapiens
Source: Harmonizome dataset DGIdb Drug Targets 2026
Set type: drug
Association: protein-drug associations by data aggregation and curation
Measurement: association by data aggregation

Genes (50):
PASK, TSSK2, CDC42BPA, CSNK1G1, PHKG2, CSNK1G2, CDK19, CAMK2D, MARK2, BRSK1, CSNK2A1, PKN2, PAK4, CDC7, MARK3, IRAK1, CSNK1D, IKBKB, MAP3K20, MAP4K2, PDPK1, STK3, MINK1, MST1R, CDK8,
PLK4, MAP4K5, ACVR1, GSK3B, MAP4K4, PRKCD, CHEK2, RPS6KB1, CDK1, BLK, ROCK1, LYN, CDK9, PIM1, ROCK2, CDK5, SRC, CSF1R, ABL1, FLT4, CDK2, FGFR1, MAPK1, SMAD3, NFE2L2

Gene set: ALSTERPAULLONE
Link: https://dgidb.org/results?searchType=drug&searchTerms=ALSTERPAULLONE
